normal topoisomerase-DNA adduct level
Schizosaccharomyces pombe, PomBase single-locus phenotype annotations

A cell phenotype observed in the vegetative growth phase of the life cycle in which the cell contains a normal (i.e. indistinguishable from wild type) amount of adducts formed between a topoisomerase and DNA.

Identifier: FYPO:0005622
Synonyms: normal topoisomerase-DNA adduct level during vegetative growth
Parent terms: is a normal vegetative phenotype

Genes whose perturbation gives this phenotype (2):
- ufd1 (Hrd1 ubiquitin ligase complex subunit Ufd1): ufd1-1 (amino_acid_mutation, Not assayed or wild type, Chromatin immunoprecipitation experiment) PMID:22730331
- tdp1 (tyrosyl-DNA phosphodiesterase 1): tdp1delta (deletion, Chromatin immunoprecipitation experiment) PMID:22730331
